ARID2 (Homo sapiens): relations recorded in curated interaction databases

ARID2 interacts with ACTB (BioGRID) [PMID 35831314]; ACTC1 (BioGRID) [PMID 24981860]; ACTL6A (BioGRID) [PMID 24981860, 35831314]; AP4M1 (IntAct/BioGRID) [PMID 26496610]; APEX1 (BioGRID) [PMID 34079125]; AR (BioGRID) [PMID 35785414]; ARID1A (DIP/BioGRID) [PMID 22140357, 24981860]; ARID1B (BioGRID) [PMID 24981860]; ASF1A (BioGRID) [PMID 34079125]; ATF1 (BioGRID) [PMID 29884807]; BCL7A (IntAct/BioGRID) [PMID 24981860, 28514442, 33961781]; BCL7C (IntAct/BioGRID) [PMID 18809673, 24981860, 28514442, 33961781]; BICRA (BioGRID) [PMID 24981860]; BRD2 (BioGRID) [PMID 31753913]; BRD7 (DIP/BioGRID) [PMID 18809673, 20130577, 24657164, 24981860, 26344197, 30940648]; BRD9 (BioGRID) [PMID 24981860]; CBX3 (BioGRID) [PMID 34079125]; CCNA1 (HPRD) [PMID 15159402]; CD14 (IntAct/BioGRID) [PMID 26496610]; CDK7 (BioGRID) [PMID 36042349]; CHD7 (IntAct/DIP/BioGRID) [PMID 20130577]; DDIT3 (BioGRID) [PMID 30962207]; DOT1L (BioGRID) [PMID 35850772]; DPF1 (BioGRID) [PMID 24981860, 33961781]; DPF2 (BioGRID) [PMID 24981860].
ARID2 interacts with DPF3 (IntAct/BioGRID) [PMID 24981860, 26186194, 28514442, 33961781]; EGR1 (IntAct/BioGRID) [PMID 26496610]; ELF1 (IntAct/BioGRID) [PMID 35140242]; ELF4 (IntAct/BioGRID) [PMID 35140242]; ELF5 (IntAct/BioGRID) [PMID 35140242]; ESR1 (IntAct/BioGRID) [PMID 31527615]; ESR2 (BioGRID) [PMID 29509190]; ETS1 (IntAct/BioGRID) [PMID 35140242]; ETV3 (IntAct/BioGRID) [PMID 35140242]; FAM120A (BioGRID) [PMID 35831314]; FEV (IntAct/BioGRID) [PMID 35140242]; FGFBP1 (BioGRID) [PMID 33961781]; FLI1 (BioGRID) [PMID 30962207]; FOS (IntAct/BioGRID) [PMID 35140242]; FUS (BioGRID) [PMID 29884807]; GATA2 (IntAct/BioGRID) [PMID 35140242]; H2AC4 (BioGRID) [PMID 27248496]; H2AC8 (BioGRID) [PMID 27248496]; H2AZ1 (BioGRID) [PMID 33961781]; H2BC21 (BioGRID) [PMID 35271311]; H2BC3 (BioGRID) [PMID 27248496]; H3-3A (BioGRID) [PMID 36089195]; H3-3B (BioGRID) [PMID 36089195]; H3C1 (IntAct/BioGRID) [PMID 26527279, 29568061, 36089195]; H3C10 (IntAct/BioGRID) [PMID 26527279, 29568061, 36089195].
ARID2 interacts with H3C11 (IntAct/BioGRID) [PMID 26527279, 29568061, 36089195]; H3C12 (IntAct/BioGRID) [PMID 26527279, 29568061, 36089195]; H3C2 (IntAct/BioGRID) [PMID 26527279, 29568061, 36089195]; H3C3 (IntAct/BioGRID) [PMID 26527279, 29568061, 36089195]; H3C4 (IntAct/BioGRID) [PMID 26527279, 29568061, 36089195]; H3C6 (IntAct/BioGRID) [PMID 26527279, 29568061, 36089195]; H3C7 (IntAct/BioGRID) [PMID 26527279, 29568061, 36089195]; H3C8 (IntAct/BioGRID) [PMID 26527279, 29568061, 36089195]; H4C1 (BioGRID) [PMID 27248496]; H4C11 (BioGRID) [PMID 27248496]; H4C12 (BioGRID) [PMID 27248496]; H4C13 (BioGRID) [PMID 27248496]; H4C14 (BioGRID) [PMID 27248496]; H4C15 (BioGRID) [PMID 27248496]; H4C16 (BioGRID) [PMID 27248496]; H4C2 (BioGRID) [PMID 27248496]; H4C3 (BioGRID) [PMID 27248496]; H4C4 (BioGRID) [PMID 27248496]; H4C5 (BioGRID) [PMID 27248496]; H4C6 (BioGRID) [PMID 27248496]; H4C8 (BioGRID) [PMID 27248496]; H4C9 (BioGRID) [PMID 27248496]; HNF1B (IntAct/BioGRID) [PMID 35140242]; HNF4A (IntAct/BioGRID) [PMID 35140242]; HNRNPA1 (BioGRID) [PMID 17643375].
ARID2 interacts with IRF1 (IntAct/BioGRID) [PMID 35140242]; IRF4 (IntAct/BioGRID) [PMID 35140242]; KHDRBS2 (BioGRID) [PMID 17643375]; KLF15 (IntAct/BioGRID) [PMID 35140242]; KLF16 (IntAct/BioGRID) [PMID 35140242]; KLF3 (IntAct/BioGRID) [PMID 35140242]; KLF5 (IntAct/BioGRID) [PMID 35140242]; KLF6 (IntAct/BioGRID) [PMID 35140242]; KLF8 (IntAct/BioGRID) [PMID 35140242]; KLF9 (IntAct/BioGRID) [PMID 35140242]; KPNA1 (IntAct/BioGRID) [PMID 26496610, 33961781]; KPNA2 (BioGRID) [PMID 33961781]; LHX1 (IntAct/BioGRID) [PMID 35140242]; LHX2 (IntAct/BioGRID) [PMID 35140242]; LHX3 (IntAct/BioGRID) [PMID 35140242]; LHX4 (IntAct/BioGRID) [PMID 26186194, 28514442, 35140242]; LHX6 (IntAct/BioGRID) [PMID 35140242]; LHX8 (IntAct/BioGRID) [PMID 35140242]; LIN28A (IntAct) [PMID 34816099]; LMO3 (BioGRID) [PMID 33961781]; LRRFIP1 (BioGRID) [PMID 35831314]; MEN1 (BioGRID) [PMID 35850772]; MSRA (BioGRID) [PMID 32456285]; MYC (IntAct/BioGRID) [PMID 35140242]; NAA40 (BioGRID) [PMID 33916271].
ARID2 interacts with NFIX (IntAct/BioGRID) [PMID 35140242]; NFYC (IntAct/BioGRID) [PMID 20936779, 35140242]; NLE1 (BioGRID) [PMID 37689310]; NR3C1 (BioGRID) [PMID 31182584]; NUP43 (BioGRID) [PMID 37689310]; NUP50 (IntAct/BioGRID) [PMID 26186194, 28514442, 33961781]; PAX6 (IntAct/BioGRID) [PMID 35140242]; PBRM1 (IntAct/DIP/BioGRID/HPRD) [PMID 15985610, 20130577, 22140357, 24981860, 26344197, 28381560 and 1 more]; PDCD4 (BioGRID) [PMID 29395067]; PHF10 (IntAct/BioGRID) [PMID 24981860]; PIK3R1 (BioGRID) [PMID 24657164]; PPARG (IntAct/BioGRID) [PMID 35140242]; RAB3GAP2 (BioGRID) [PMID 35831314]; RAD51 (BioGRID) [PMID 28381560]; RGPD1 (BioGRID) [PMID 33961781]; RGPD2 (BioGRID) [PMID 33961781]; S100A9 (IntAct) [PMID 28152021]; SIRT6 (BioGRID) [PMID 34244565]; SMARCA2 (BioGRID) [PMID 24981860, 31753913]; SMARCA4 (IntAct/DIP/BioGRID/HPRD) [PMID 15985610, 20130577, 22140357, 24981860, 29374058, 30962207 and 3 more]; SMARCAD1 (BioGRID) [PMID 21549307]; SMARCB1 (IntAct/DIP/BioGRID/HPRD) [PMID 15985610, 22140357, 24981860, 30108113, 31759698, 33961781 and 2 more]; SMARCC1 (IntAct/DIP/BioGRID) [PMID 15985610, 20130577, 24421395, 24981860, 35831314]; SMARCC2 (IntAct/DIP/BioGRID) [PMID 15985610, 20130577, 20305087, 24981860, 28514442, 33961781 and 1 more]; SMARCD1 (IntAct/BioGRID) [PMID 15985610, 20305087, 24981860, 26186194, 28514442, 33961781].
ARID2 interacts with SMARCD2 (BioGRID) [PMID 24981860, 35831314]; SMARCD3 (BioGRID) [PMID 24981860]; SMARCE1 (IntAct/DIP/BioGRID/HPRD) [PMID 15985610, 18809673, 20130577, 20305087, 24981860, 26186194 and 3 more]; SNRNP40 (BioGRID) [PMID 37689310]; SOX10 (IntAct/BioGRID) [PMID 35140242]; SOX15 (IntAct/BioGRID) [PMID 35140242]; SOX17 (IntAct/BioGRID) [PMID 35140242]; SOX2 (IntAct/BioGRID) [PMID 35140242]; SOX7 (IntAct) [PMID 35016035]; SOX9 (IntAct/BioGRID) [PMID 35140242]; SP7 (IntAct/BioGRID) [PMID 35140242]; SRF (IntAct) [PMID 35016035]; SS18 (IntAct/BioGRID) [PMID 24981860, 26186194, 28514442, 33961781]; SS18L1 (BioGRID) [PMID 24981860]; SSX2 (BioGRID) [PMID 24981860, 26186194, 28514442, 33961781]; SSX2B (BioGRID) [PMID 24981860, 26186194, 28514442, 33961781]; STK11IP (BioGRID) [PMID 24981860]; SUMO2 (BioGRID) [PMID 32786267]; TEAD1 (IntAct/BioGRID) [PMID 35140242]; TEX13B (BioGRID) [PMID 33961781]; TFAM (BioGRID) [PMID 32877691]; TFAP4 (BioGRID) [PMID 19505873]; TIPARP (BioGRID) [PMID 35439318]; TLE3 (BioGRID) [PMID 37689310]; TLX3 (IntAct/BioGRID) [PMID 35140242].
ARID2 interacts with TRIM25 (BioGRID) [PMID 29117863]; TRIM67 (BioGRID) [PMID 36215168]; TSC22D2 (BioGRID) [PMID 27337956]; VIRMA (BioGRID) [PMID 29507755]; YAP1 (IntAct/BioGRID) [PMID 35044719]; YY1 (IntAct/BioGRID) [PMID 35140242]; ZNF23 (IntAct/BioGRID) [PMID 28514442]; ZNF330 (BioGRID) [PMID 34079125]; ZRANB1 (BioGRID) [PMID 33853758].
ARID2 is in a complex with ACTB (IntAct/CORUM) [PMID 9843504, 9845365, 10884406, 11073988, 11078522, 11790558 and 5 more]; ACTL6A (IntAct/CORUM) [PMID 8895581, 9843504, 9845365, 10884406, 11073988, 11078522 and 8 more]; ACTL6B (IntAct) [PMID 9843504, 9845365, 10884406, 11073988, 11790558, 12620226 and 4 more]; BRD7 (IntAct) [PMID 9843504, 9845365, 10884406, 11073988, 11790558, 12620226 and 4 more]; PBRM1 (IntAct/CORUM) [PMID 8895581, 9843504, 9845365, 10884406, 11073988, 11078522 and 8 more]; PHF10 (IntAct) [PMID 9843504, 9845365, 10884406, 11073988, 11790558, 12620226 and 4 more]; SMARCA4 (IntAct/CORUM) [PMID 8895581, 9843504, 9845365, 10884406, 11073988, 11078522 and 8 more]; SMARCB1 (IntAct/CORUM) [PMID 8895581, 9843504, 9845365, 10884406, 11073988, 11078522 and 8 more]; SMARCC1 (IntAct/CORUM) [PMID 8895581, 9843504, 9845365, 10884406, 11073988, 11078522 and 8 more]; SMARCC2 (IntAct/CORUM) [PMID 8895581, 9843504, 9845365, 10884406, 11073988, 11078522 and 8 more]; SMARCD1 (IntAct/CORUM) [PMID 8895581, 9843504, 9845365, 10884406, 11073988, 11078522 and 8 more]; SMARCD2 (IntAct/CORUM) [PMID 9843504, 9845365, 10884406, 11073988, 11780067, 11790558 and 5 more]; SMARCE1 (IntAct/CORUM) [PMID 8895581, 9843504, 9845365, 10884406, 11073988, 11078522 and 8 more].